ZNF776 (zinc finger protein 776)
Homo sapiens, ChEA3 tissue library, endocrine glands

Content: genes co-expressed with the factor in samples of this tissue

Co-expressed genes (300):
ZSCAN25, CTDSPL2, GS1-184P14.2, RAB8B, WDR76, ZNF441, HMGB1P14, MTND4P32, POU2F1, RBM24, ADAM20, ZNF35, MKLN1, NUP153, RASAL2, ARL5B, NUP58, RLF, MTND5P26, MARK2P8, CTD-2540L5.9, RP4-814D15.1, WDR49, ZNF887P, RPL21P121,
HBP1, ZNF14, RBM15, NUFIP2, TMEM38B, TAF9, NUDT21, NBPF26, RP11-393I2.2, CIART, CEP152, GAPVD1, ZNF433, NEU1, SLC19A2, ZFYVE1, RALGAPA1P1, PPP1R15A, SOCS4, FANCA, RPL23AP30, ZNF394, MTATP6P19, AC004980.7, LCORL,
ZBTB11, PPM1AP1, ZNF878, ZNF844, YES1, FANCB, AC004980.10, SLC7A5P2, THAP12P3, NPAT, RP11-1070B7.3, RP11-1070B7.2, CTBP2P8, ELL, MAGEA12, NCR3LG1, ODC1, RP11-753G20.2, CTD-2561J22.2, RP11-767N6.2, FBXL12, ARHGAP5, MTCYBP32, SHOX2, MAGEA2B,
DDIAS, UBXN7, MAGEC2, MAGEA2, CHD1, KLHL11, ZBTB34, ZFYVE26, MBNL1, GPR3, RRAGD, OR2L1P, RP11-225N10.3, CSAG1, AC006539.3, MALT1, MTCO3P19, RPL7AP65, MEX3C, RP11-18B3.2, SEPTIN7P6, RP11-157K17.5, PIGA, CTD-2666L21.2, RAD17P2,
VAPA, TET1P1, RBL1, ZNF260, STRN, RP11-392O18.2, AC073091.2, USP36, RP11-272L13.4, CFHR3, LIN54, MTCO2P19, CDC42, LAMP2, ZNF654, HDGFL1, GPNMB, IFRD1, B3GNT5, ZNF627, SUCLA2P2, ZNF625-ZNF20, VCX3A, MXD1, DNAH17,
MCM7, WNT16, PLD6, RP11-575G13.2, ZNF805, RRN3, H2BC12L, KPNA4, SFXN1, GEM, ZNF367, RP11-30H9.1, PDE12, GNRH1, ZNF680P1, MAGEA1, DDX6, MIPEPP1, RP11-959I15.1, RCOR1, PEX13, DYRK3, ALKBH1, BRAF, AC006011.4,
LNX2, ADAM17, ZNF644, PAGE2, CBX5P1, HBS1L, KHDC4, YWHAG, TCF24, ZNF44, VGF, MAGEA3, CTB-152G17.5, GAS2L3, ZBTB10, SEC61A2, MAP3K19, FERMT2, ATAD2, HRK, ZNF300, ZNF473, RP11-235P11.1, AMD1, ADAM21,
PTGS2, TET3, ADCY10, KRT18P54, RPL12P24, KRASP1, ATG14, PAEP, CTC-429C10.7, REV3L, RP11-109N23.5, ZNF350, SMG1, RP11-757C15.4, PHB1P12, M6PR, OCLM, INSYN2A, AC002075.3, CENPQ, ZNF292, ATAD5, HNRNPCP7, COX6A1P2, GCNT7,
SRFBP1, KLHL15, CCDC93, FBXO33, RP3-406C18.2, RBM48P1, MFAP3, HACD2, AKAP9, LSMEM1, KYAT1, TEX10, CELF1, OSTM1, SAMD8, C4orf46, PPP1R12A, PDHA1P1, ZNF625, ZNF484, CTD-2269E23.2, VCPKMT, RP11-14I17.1, ZNF317, SAMD11P1,
ZBED6, HIF1A, CHRM4, FAM111B, PNP, GLA, TYRO3P, AC009541.1, ADNP2, SKIL, MYH13, SIAH1, POU5F1P4, PAQR3, CBL, SRPK2, PEAK1, DDX18P1, RP11-737O24.3, MARK2P17, RP11-330M2.4, CTD-2114J12.1, EZH2, ATP6V1B2, ZNF8-ERVK3-1,
RP11-673E1.3, ZNF136, MYSM1, RP13-228J13.6, CCNH, PPM1D, ZNF791, AC009022.1, ATP6V1A, ETNK1, GLULP6, SMURF1, AC005776.1, FRYL, OR2W6P, CTD-2522E6.4, DUTP2, XRCC3, SCML1, PUM1, CCNT1, CSAG4, ARRDC4, ZNF324, CNTNAP4,
ZNF695, SIRT1, EGFL6, RP11-201O14.1, TRPM7, AKAP17BP, UFM1, MMP16, CTD-2410N18.5, RELT, RBM27, VDAC1P12, GCNT1P2, RGS17, DTL, MIA, UBR4, ZSCAN20, FUBP1, MEX3B, PVRIG2P, SGPP1, CDYL, NEMP1, AL022344.2
